Organism: Homo sapiens
Source: Gene Ontology annotations
Aspect: molecular function
Evidence codes: IBA biological aspect of ancestor; IEA electronic annotation; TAS traceable author statement

Genes annotated directly (1):
- NAGLU (N-acetyl-alpha-glucosaminidase): enables, TAS PMID:8650226; TAS; IEA; IBA

GO term: alpha-N-acetylglucosaminidase activity
Catalysis of the hydrolysis of terminal non-reducing N-acetyl-D-glucosamine residues in N-acetyl-alpha-D-glucosaminides.
Identifier: GO:0004561
Parent terms: is a hexosaminidase activity
